microRNA: hsa-miR-3194-3p
Species: Homo sapiens
Database: DIANA-TarBase v9

Targets supported by HITS-CLIP (87):
PDK2 MAT2A BRSK1 TP53INP1 PPID EML5 SENP6 TTC28 KCNK17 ATP6V1A RNF20 TNPO2 ATF3 RNF19A HIVEP3 YTHDF3 ACAP2 LAMA5 HSPD1 NEO1 SVBP HUWE1 ENSG00000254706 DDX1 SYT9
FBXL20 SART1 KNSTRN DARS1 SPECC1L-ADORA2A NOS1AP ELF2 KIDINS220 SOCS6 COL6A1 VPS13B COX7B RPL35 HSPA4 TPR ENSG00000290230 KIF21A PER2 MSH6 NUMA1 NAV1 LPCAT1 SEC16A TRRAP TRAPPC10
PDCD11 CEP95 SOX4 DNAJA4 TRIAP1 IK PAM KLHL29 AP4E1 MACF1 SPECC1L PFN2 GPAA1 FOXK1 GFPT1 EHMT2 CPD FMR1 NSMF MCM3AP CALM3 BRD2 GCC2 RRAGC MYSM1
FAM199X ARIH1 TEP1 GSK3A RB1CC1 PTPRN PRPF3 RETREG1 CBR4 CDK5R1 PLXNC1 WFS1
